Compound: Kinome_1086
Species: Homo sapiens
Database: DSigDB
Evidence: kinase inhibitor profiling, Roche panel

Targets (4):
- PRKACA (protein kinase cAMP-activated catalytic subunit alpha): Ki 6.30957 nM
- CDC7 (cell division cycle 7): Ki 0.398107 nM
- CDK8 (cyclin dependent kinase 8): Ki 12.5893 nM
- PRKX (protein kinase cAMP-dependent X-linked catalytic subunit): Ki 2.51189 nM
